Pathway: bisphenol A response pathway
Species: Rattus norvegicus
Database: Rat Genome Database Pathway Ontology annotations
Description: A pathway triggered by exposure to bisphenol A - a synthetic compound used in the production of plastics and certain resins. It mimics estrogen and has negative health effects with the early developmental stages being the more sensitive to its effects. It may be implicated in the etiology of several chronic diseases.
Identifier: PW:0001511
Parent terms: is a toxin and toxicant response pathway
Evidence codes: ISO sequence orthology

Genes annotated directly (3):
- Esr1 (estrogen receptor 1): ISO PMID:22927406; ISO PMID:24382480
- Esr2 (estrogen receptor 2): ISO PMID:22927406; ISO PMID:24382480
- Gper1 (G protein-coupled estrogen receptor 1): ISO PMID:22927406; ISO PMID:24382480
